DNAJC3-DT (Homo sapiens): relations recorded in curated interaction databases

DNAJC3-DT interacts with DDX39A (BioGRID) [PMID 32393512].